# negative regulation of inward rectifier potassium channel activity (GO:1903609)

Organism: Mus musculus
Source: miEAA, GO Annotations indirect mature

microRNAs (40):
- mmu-miR-669f-3p
- mmu-miR-149-5p
- mmu-miR-30e-5p
- mmu-miR-743a-3p
- mmu-miR-148a-3p
- mmu-miR-541-5p
- mmu-miR-9-5p
- mmu-miR-466c-3p
- mmu-miR-130b-3p
- mmu-miR-203-3p
- mmu-miR-19b-3p
- mmu-miR-466b-3p
- mmu-miR-340-5p
- mmu-miR-301b-3p
- mmu-miR-152-3p
- mmu-miR-466o-3p
- mmu-miR-148b-3p
- mmu-miR-466e-3p
- mmu-miR-467g
- mmu-miR-344e-3p
- mmu-miR-410-3p
- mmu-miR-344d-3p
- mmu-miR-721
- mmu-miR-17-5p
- mmu-miR-466p-3p
- mmu-miR-130a-3p
- mmu-miR-743b-3p
- mmu-miR-466m-3p
- mmu-miR-301a-3p
- mmu-miR-24-3p
- mmu-miR-590-3p
- mmu-miR-297b-3p
- mmu-miR-466d-3p
- mmu-miR-7b-5p
- mmu-miR-19a-3p
- mmu-miR-5098
- mmu-miR-297a-5p
- mmu-miR-466a-3p
- mmu-miR-1b-5p
- mmu-miR-1968-5p
